Organism: Homo sapiens
Source: Enrichr library UK Biobank GWAS v1
Set type: genes mapped to variants associated with a trait
Resource: https://www.ukbiobank.ac.uk/tag/gwas/

Genes (15):
- BRD2 (bromodomain containing 2)
- COL11A2 (collagen type XI alpha 2 chain)
- DDR1 (discoidin domain receptor tyrosine kinase 1)
- EHMT2 (euchromatic histone lysine methyltransferase 2)
- HLA-A (major histocompatibility complex, class I, A)
- HLA-B (major histocompatibility complex, class I, B)
- HLA-DRA (major histocompatibility complex, class II, DR alpha)
- N4BP2 (NEDD4 binding protein 2)
- OR2H2 (olfactory receptor family 2 subfamily H member 2)
- RAD21 (RAD21 cohesin complex component)
- RPP21 (ribonuclease P subunit p21)
- SKIC2 (SKI2 subunit of superkiller complex)
- TRAF3IP2 (TRAF3 interacting protein 2)
- TRIM40 (tripartite motif containing 40)
- ZNF311 (zinc finger protein 311)

Gene list: Self-reported psoriatic arthropathy 20002 1477
